Organism: Homo sapiens
Source: ChEA3 tissue library, other lower GI
Content: genes co-expressed with the factor in samples of this tissue

Co-expressed genes (300):
PAWR, FRMD4B, SYT14, TXK, SIX4, CTNNAL1, AKAP19, ZBTB10, HOOK3, SERINC5, UBN2, RP11-313J2.1, CECR2, ODF2L, TMEM165, SCAF11, ZNF440, USP47, PRKAA2, RNF180, OTUD6B, NEMF, RP11-255H23.2, KCNG3, GABRP,
ZNF626, SHTN1, GMFB, RP11-64D22.1, KLF8, AP005901.1, BICD1, PLEKHA1, ZNF439, SLX4IP, SREK1, ATXN3, SINHCAF, MINDY2, RUFY2, ZDHHC13, PIGA, ATL3, VNN3P, RP11-474D14.2, NSD3, CHORDC1, ARID4B, PERP, ELK4,
FAM76A, CEP44, DYNLT3, LIMS1, ZNF253, MFAP3L, MTA3, AGPAT5, ZNF100, RBM39, SCAI, FAM151B, ZNF397, TUT7, TLCD5, SLC33A1, RBBP8, TAF1B, SLC25A30, ZNF136, APPBP2, ZNF431, ZNF44, SPATA17, EXOC1,
AMD1, SERAC1, RUFY3, ZMAT1, RXFP1, PPM1K, ZKSCAN1, FRRS1, ZC3HAV1, PHYHIPL, ZNF432, MIGA1, DNM1L, ID4, SLC44A1, KATNBL1, GPALPP1, CCNT2, CD160, BDP1, BAZ1A, SPRY3, ZNF737, ZNF37BP, MYO5C,
FBXW7, TRPM8, ZNF225, CTD-2245F17.3, NFXL1, ZCCHC2, SEPTIN14, CSPG4P12, RP11-632K20.7, USP9YP21, MPZL3, TRMT9B, REST, RBM25, ZNF595, SHC4, TMEM260, SENP7, CLHC1, ZNF852, AACSP1, NAA16, ZFYVE16, SESTD1, C5orf24,
ADGRL4, SUV39H2, CCDC39, HERC4, ZNF107, CEP83, TDRD6, GTPBP10, TRNT1, NLN, MDM4, CCDC117, ZFP30, ERICH2, ZNF217, ZNF615, FNBP4, EMC2, TAS2R20, KTN1, UBE2W, DPY19L1P1, CD24, EHF, XIAP,
NAPG, AVIL, SLC68A2P, MOB1B, SMC5, CTD-2062A1.2, MUC15, KRR1P1, RP1-224A6.8, DYNC2LI1, RASA2, RP4-800G7.3, PLEKHG7, PAPOLG, CFAP44, DCDC2, PAN3, MTMR7, BNIP3P17, PP2D1, FSD1L, RP11-437B10.1, CAPZA2, MAP4K3, EFCAB13,
SANBR, AL354822.1, EBAG9, RAB21, GTF2H2C_2, UEVLD, STAM2, AC007000.10, BTBD8, ZNF680, EIF4E, CLPX, TYW5, UBE2D2, E2F5, IGSF11, CNTN3, ERI1, EXPH5, IMPG2, STAU2, IKZF5, SRSF11, SLK, KCNMB3,
RABL3, RIGI, TCIM, ZNF708, ST3GAL6, TMC2, RLIG1, DEFB122, DNAH5, AC026348.1, PM20D2, FCF1P8, PDE6C, ANGEL2, NAA50, TRA2A, ZNF702P, ZNF799, NOX4, ZNF667, SFPQ, RNF144B, IFT80, ZNF844, CLK1,
CATSPERE, PAFAH1B2, TM4SF18, RP5-1049G16.4, INMT-MINDY4, RP3-382I10.7, TAF13, NAALAD2, TMEM167B, PIK3R1, S100PBP, LONRF1, RGPD3, CRLF3, TRIM33, HSDL1, CARF, SAMD3, ZNF826P, N4BP2L2, GRAMD1C, VEZT, ZNF470, THOC2, RIPK2,
OTUD7B, BNIP3P39, ALG10B, CERT1, CACUL1, MRE11, DDX6, MMAA, OXR1, TMEM267, TMEM170A, SPATA31G1, RANBP3L, RP11-65E22.2, ZNF566, CCDC66, HNRNPDL, KANSL1L, CENATAC, ZNF493, TC2N, VN1R83P, ZNF559, TIGD4, RAB33B,
ALCAM, DNAJC21, POLI, CTD-2331H12.5, DNAH7, CCT6A3P, CTC-493P15.2, TLR3, ARL6IP6, BET1, AC008914.1, IFT81, ZMYM6, MPV17L, NAA35, WDR5B, UTP15, VPS41, OR1H1P, RP11-586E1.1, ZNF529, NDUFAF6, AEBP2, ZNF829, BLZF1

Transcription factor: ZNF486 (zinc finger protein 486)
